GO term: regulation of establishment of cell polarity
Species: Danio rerio
Database: Gene Ontology annotations
Description: Any process that modulates the frequency, rate or extent of establishment of cell polarity.
Identifier: GO:2000114
Synonyms: regulation of cell polarization
Parent terms: is a regulation of establishment or maintenance of cell polarity
Regulates: regulates establishment of cell polarity
Child terms with annotated genes: regulation of establishment of T cell polarity (2)
Aspect: biological process
Evidence codes: IBA biological aspect of ancestor; IMP mutant phenotype; ISS sequence or structural similarity

Genes annotated directly (5):
- krit1 (KRIT1 ankyrin repeat containing): involved in, IBA
- rack1 (receptor for activated C kinase 1): acts upstream of or within, IMP PMID:21262816 | involved in, IMP PMID:21262816
- ripor2 (RHO family interacting cell polarization regulator 2): involved in, ISS
- shtn1 (shootin 1): involved in, ISS
- si:ch73-212j7.3 (si:ch73-212j7.3): involved in, IBA

Further genes annotated to more specific terms (1):
- dock8 (dedicator of cytokinesis 8)
